regulation of thymocyte migration (GO:2000410)
Homo sapiens, miEAA, GO Annotations indirect mature

microRNAs (8):
hsa-miR-143-3p, hsa-miR-3688-5p, hsa-miR-409-5p, hsa-miR-4666a-5p, hsa-miR-4708-5p, hsa-miR-4770, hsa-miR-576-3p, hsa-miR-6088
